microRNA: mmu-miR-7011-3p
Species: Mus musculus
Database: DIANA-TarBase v9

Targets supported by HITS-CLIP (1):
Rgl2
